# histone H3R2 methyltransferase activity (GO:0070611)

Organism: Mus musculus
Source: miEAA, GO Annotations indirect mature

microRNAs (1):
- mmu-miR-9-5p
